SARS Perturbation; 276 Up Genes from GEN3VA Mouse Lung; Accession: GSE19137 Platform: GPL1261 Entry 4
Mus musculus, Enrichr library COVID-19 Related Gene Sets 2021

Study: GSE19137
Set type: gene sets from coronavirus studies: infection signatures, host interactors and screen hits
Resource: https://maayanlab.cloud/covid19/

Genes (266):
Acsl5, Actb, Actg1, Ager, Akr1a1, Alox5ap, Anxa2, Anxa3, Anxa5, Apobec1, Aqp5, Arhgdia, Arpc2, Atp6ap2, Atp6v0c, B2m, Basp1, Bgn, C1qa, C1qb, C3, Calr, Capns1, Cd74, Cdh1,
Cdipt, Cdkn1a, Cdkn2b, Cfl1, Chchd10, Chi3l1, Chmp4b, Cldn18, Cldn5, Clec7a, Clic3, Clu, Cndp2, Cnn2, Col3a1, Col4a1, Col4a2, Col4a4, Col6a1, Col6a2, Coro1a, Cox17, Cox4i1, Cox5a, Cox6a1,
Cox6b1, Cryab, Csf1r, Csf2ra, Cst3, Ctsh, Ctss, Cxcl10, CYP2B6, Dusp1, Edf1, Eef1g, Eef2, Efhd2, Egr1, Eif3f, Eif3g, Eif3k, Eif4h, Elovl1, Emp2, Emp3, Eva1b, Fam53b, Fap,
Fasn, Fcer1g, FCGR1A, Fcgr2b, Fkbp1a, Fos, Fth1, Fuca1, Fxyd5, Gbp2, Gbp3, Gbp4, Gbp6, Gbp7, Gltp, Gm2a, Gnai2, Gnb2, Gng5, Gns, Gpi1, Gpr171, Gprc5a, Gpx1, Grn,
Gstp1, Gyg1, Hcfc1r1, Hck, Helz2, Hexa, HLA-A, HLA-DMA, HLA-DQA1, HLA-DQB1, HLA-DRB5, Hopx, Hsp90ab1, Hspa8, Hspb1, Icam1, Ier3, Ifi204, Ifi30, Ifi35, Ifi44, Ifih1, Ifit1bl2, Ifit2, Ifit3,
Ifitm3, Igfbp7, Il2rg, Irf1, Irf7, Irf8, Irgm1, Isg20, Itgb2, Itm2b, Kank3, Kif22, Klf2, Krt18, Krt7, Krt8, Krt80, Krtcap2, Laptm5, Lasp1, Lcn2, Lgals3, Limd2, Lims2, Lmo7,
Lrg1, Lxn, Ly6e, Ly86, Mal2, Map1lc3b, Mapk3, Mdh2, Mfge8, Mgp, Mknk2, Mpeg1, MS4A6A, Ms4a7, Psap, Myh14, Myl12a, Myl12b, Ncf4, Ndufa13, Ndufs7, Ndufv3, Npc2, Nufip1, Oas1b,
Oaz1, Pcbp1, Pcolce, Pdpn, Phf11, Phlda1, Plac8, Plbd1, Plekhg2, Plp2, Pltp, Plvap, Pnp, Ppp1ca, Ppp2r1a, Prelid1, Prmt2, Prpsap1, Prx, Psenen, Psmb10, Psmb8, Psmb9, Psme1, Psme2,
Pxdc1, Ramp2, Ran, Reep5, Rgl2, Rhog, Rnase6, Rnf187, Rnf213, Rp9, Rpl18a, Rpl28, Rplp2, Rps2, Rps28, Rras, Rsad2, Rtp4, Samd9l, Samhd1, Scnn1a, Serpinb9, Serping1, Sftpb, Sh3bgrl3,
Shisa5, Sipa1, Sirpb1a, Slc25a3, Sat2, Slc44a2, Snrpb, Snx17, Snx3, Sox18, Sparc, Sptan1, Stat1, Syngr2, Tapbp, Tgfbi, Tgm2, Themis2, Tma7, Tmbim6, Tmed10, Tmem176b, Tmem259, Tpm3, Trim25,
Tspo, Tuba1a, Tuba1b, Tubb2a, Tubb4a, Tyrobp, Ubc, Ube2v1, Ubl3, Uqcrb, Usp18, Vim, Vwf, Xaf1, Ywhab, Zfp692
